GO term: host cell
Species: Macaca mulatta
Database: Gene Ontology annotations
Description: A cell within a host organism. Includes the host plasma membrane and any external encapsulating structures such as the host cell wall and cell envelope.
Identifier: GO:0043657
Parent terms: is a host cellular component
Aspect: cellular component
Evidence codes: IEA electronic annotation

Genes annotated directly (3):
- CD209 (CD209 molecule): located in, IEA
- CD209L2 (C-type lectin CD209L2): located in, IEA
- KPNA2 (karyopherin subunit alpha 2): located in, IEA
